Organism: Homo sapiens
Source: Enrichr library DSigDB
Set type: genes related to a drug: targets, kinase assay hits, perturbation signatures and literature links
Resource: http://tanlab.ucdenver.edu/DSigDB/DSigDBv1.0/

Genes (29):
PAK4, THPO, MAPT, CYP1A2, CYP3A4, ITPKC, CCNB1, NR0B1, RAB9A, PAK5, SMN2, ATAD5, HTT, SMAD3, PRKN, PAK6, CFTR, PIM1, EHMT2, CYP2D6, SMARCA2, CDK1, SMN1, GSK3B, GMNN,
STK33, CDK5, IL1B, NPC1

Gene set: kenpaullone TTD 00008780
